# ZNF787 (zinc finger protein 787)

Organism: Homo sapiens
Source: ChEA3 tissue library, skin
Content: genes co-expressed with the factor in samples of this tissue

Co-expressed genes (300):
NELFB FKBP8 ZNF205 SENP3 UBE2M MAF1 ZNF653 HSF1 PPP1R14B DOHH RALY ATAD3A HOMER3 KLF16 SGTA YKT6 TRAF7 STUB1 STRN4 UBE2J2 GNB2 RNF126 TMEM250 RPS6KA4 CSNK1G2
SCAF1 ZBTB45 COPE PTPA STK11 B4GALT2 TMUB1 RAB35 ZMYND19 NFKBIL1 STARD3 ZNF777 FPGS NSMF RBM42 RABL6 MAP2K2 ERF MRPS34 PTGES2 IRAK1 TSSK6 U2AF2 ARHGDIA APH1A
SLC52A2 ADRM1 GTPBP6 REXO1 RAB5C GIPC1 BAX DDX54 CDC34 FZR1 PES1 DGKZ ATXN7L3 TSPAN17 DVL1 KCTD17 PDAP1 INO80E GFER PFN1 SF3A2 DAPK3 PEX10 TRABD TAF6L
CENPB WDR18 ELK1 CDC37 AKT1 ARL6IP4 CHMP1A AP1S1 MRPL12 PPP4C MZT2B CDK16 LRFN4 CORO1B PRELID1 RP11-80H5.5 ZNF865 DRAP1 PSMD3 CLPTM1L HSPBP1 UBALD1 SLC75A1 MBD3 PPP6R1
LEMD2 SZRD1 EIF5A SLX9 TBL3 CHTF8 RAB1B IMPDH1 TSSC4 BTBD2 FBXL19 NACC1 MAP7D1 CCDC124 GSK3A ABHD16B SLC2A4RG ZNF837 AKT1S1 POLDIP2 VARS1 TP53I13 RELL2 MGAT4B PWWP2B
TRIR TNFRSF12A SLC25A39 THOP1 ISOC2 NCLN CYC1 PRR7 MRPL4 RIC8A SART1 TPD52L2 ESRRA PPAN HGS EVI5L KLC2 ADAT3 GMEB2 GTF2H4 OGFR TSC22D4 PACSIN3 FBXW5 DAZAP1
PPDPF LRRC73 MAZ DCAF15 SDHAF1 VASP UBE2S ZNF598 LONP1 UBTD1 GUK1 DUS3L EPN1 MTA2 TMEM129 TSR3 HDGF MID1IP1 IRF2BP1 BSG TOMM40 CLTA CALM3 SCAND1 TRMT61A
PPP5C KCTD5 WIZ TNIP2 BOP1 URM1 LSM4 RCC1L SLC33A2 USF2 CHLSN AXIN1 PFKL CCDC61 PPP1R35 NADK RPS2P5 ALYREF INTS5 TTLL12 AAMP RP11-343C2.11 CACTIN TRIP6 ATP13A2
ZNF282 TLE5 PRMT1 PFDN6 SHARPIN GPX1 CD2BP2 USP5 SIRT6 EGLN2 BCAR1 GNL1 SNAPC2 MIF SCYL1 MRPL41 BAG6 VPS37C CCDC106 SPINDOC ZC3H3 ZNF219 RNF167 TMEM259 TMEM102
FAAP100 MEPCE AP2A1 CARM1 SCRIB E2F4 HIRA RAB5IF CTDNEP1 STX5 TMEM184B UPF1 EFHD2 MAPKAPK2 BCL2L1 CFL1 PTBP1 H2AX PAQR4 GPS1 BAK1 DDRGK1 PNPLA6 TUFM MTA1
EIF3G TMEM198 ARMC6 LLGL1 KLHDC3 ZNF524 ATG4D MLF2 FSCN1 UBXN6 DDA1 GRK6 PRKCSH SSBP4 TMEM160 YDJC TSEN34 ZBTB22 SMARCB1 RANGAP1 INTS15 AGPAT2 CSK PITPNM1 ZNF358
LSM14B MTCH1 SPATA2L CTU2 SLC66A2 PIK3R2 SIGMAR1 DNAJC5 SHKBP1 DHX37 TELO2 RPUSD1 FLII PPP1R16A CDC42EP1 KEAP1 R3HDM4 TWF2 SLC25A22 ENDOG KHSRP CPTP ADISSP LYPLA2 REXO4
